Organism: Homo sapiens
Source: Harmonizome dataset GeneSigDB Published Gene Signatures
Set type: PubMedID
Association: gene-PubMedID associations by PubMedID of publication reporting gene signature
Measurement: association by data aggregation

Genes (1602):
AARS1, ABAT, ABCB1, ABCB9, ABCC5, ABCD3, ABCG1, ABHD2, ABLIM3, ABR, ACAA1, ACAA2, ACAP1, ACAT2, ACKR5, ACLY, ACOT13, ACOT7, ACP2, ACRV1, ACSL1, ACTC1, ACTG1, ACTR1B, ACVR2A,
ACYP1, ACYP2, ADA, ADAM19, ADAM20, ADCY3, ADCY7, ADD1, ADD3, ADGRE5, ADGRG1, ADH5, ADIPOR2, ADM, ADORA2A, AGA, AGAP2, AGRN, AGTR1, AHCY, AHSA1, AIF1, AIP, AJAP1, AKAP13,
AKR1B1, AKR7A2, ALDH1A2, ALDH1B1, ALDH2, ALDH3A2, ALDH6A1, ALG3, ALOX5, ALOX5AP, AMH, AMOTL2, AMPD1, ANAPC5, ANGEL1, ANK3, ANKMY2, ANKRD7, ANXA2, ANXA5, ANXA6, AP1B1, AP1S2, APBB2, APEX1,
APLP2, APOBEC3B, APOC2, APOD, AQP3, AR, ARB2A, AREL1, ARF1, ARHGAP25, ARHGDIB, ARHGEF18, ARHGEF2, ARHGEF6, ARHGEF7, ARID1A, ARID3A, ARMCX2, ARPC1B, ASAH1, ASF1A, ASH2L, ASMTL, ASNS, ASPH,
ASXL1, ATF1, ATF4, ATF6, ATG9A, ATM, ATOX1, ATP10D, ATP2A3, ATP2B1, ATP2C2, ATP5F1A, ATP5F1C, ATP5F1D, ATP5MC1, ATP5MC3, ATP5ME, ATP5MF, ATP5MG, ATP5MJ, ATP5PD, ATP5PO, ATP6V0A1, ATP6V0D1, ATP6V0E2,
ATP6V1A, ATP7B, ATXN10, ATXN2, ATXN2L, AVP, AZIN1, B3GAT3, B4GALT4, B4GALT5, BACH1, BARD1, BAX, BAZ1B, BAZ2A, BBLN, BBS4, BCAP31, BCAR3, BCAT1, BCAT2, BCKDHA, BCKDHB, BCL11A, BCL2,
BCL2A1, BCL6, BCL7A, BCS1L, BDH1, BGLAP, BICD2, BICRAL, BIRC2, BLK, BLM, BLNK, BLTP2, BLVRA, BLVRB, BMI1, BMP1, BMP2, BMP3, BMP7, BNIP3, BNIP3L, BORCS8-MEF2B, BPGM, BRCA1,
BRD2, BRMS1, BRPF1, BSG, BST2, BTF3, BTG1, BTG2, BTK, BTN3A1, BTN3A2, BTN3A3, BUB1B, CABIN1, CACNB1, CACNB4, CAD, CALCB, CALCR, CALM1, CAMK1, CAMP, CAPN1, CASK, CASP3,
CASP8, CASP9, CAST, CAT, CBLB, CBS, CBX3, CCDC6, CCDC69, CCDC85B, CCDC92, CCL1, CCL13, CCL15, CCL17, CCL18, CCL22, CCL5, CCNA2, CCND1, CCND2, CCND3, CCNE1, CCNE2, CCNG2,
CCNI, CCR7, CCT8, CCZ1B, CD19, CD1C, CD200, CD22, CD27, CD37, CD38, CD40, CD44, CD47, CD52, CD55, CD58, CD69, CD70, CD74, CD79B, CD81, CD83, CD86, CDC23,
CDC25A, CDC25B, CDC25C, CDC45, CDC6, CDH1, CDH17, CDH2, CDK1, CDK11A, CDK14, CDK2AP2, CDK4, CDK5, CDK6, CDK7, CDKN1A, CDKN2C, CDKN3, CDS1, CDT1, CDYL, CELSR3, CEP131, CEP250,
CFLAR, CHAF1A, CHAF1B, CHD1, CHEK2, CHMP2A, CHRD, CHRNA6, CHST10, CHST7, CHSY1, CIC, CILK1, CIT, CITED1, CKAP4, CLCN4, CLCN5, CLCN6, CLDN5, CLDND1, CLIC1, CLIC4, CLOCK, CLSTN1,
CLU, CMKLR2, CNIH1, CNNM2, CNOT3, CNOT4, CNP, CNR1, CNTN5, COA1, COASY, COG4, COL14A1, COL1A1, COL6A1, COLEC10, COMT, COPB2, COPE, COPS3, COQ2, COQ9, CORO1A, COX11, COX4I1,
COX5A, COX5B, COX6B1, COX7A2, COX7A2L, COX8A, CPD, CPNE3, CPSF1, CRABP1, CREB3, CREB3L1, CREG1, CRIM1, CRY2, CRYBG1, CRYZ, CS, CSF2RB, CSK, CSNK2A2, CSNK2B, CSPG5, CSRP1, CST3,
CTDSP2, CTNNA1, CTNS, CTSA, CUX1, CUX2, CXADR, CXCL8, CXCR4, CXCR5, CYB5A, CYB5R3, CYBA, CYFIP2, CYP2A7, CYP4A11, DAAM1, DAP, DAZAP2, DCAF8, DCK, DCLRE1A, DCTN3, DCX, DDAH2,
DDIT3, DDN, DDOST, DDT, DDX17, DECR1, DELE1, DENND4A, DENND5A, DEXI, DGUOK, DHFR, DHPS, DLEU1, DMAC2L, DMPK, DNAJB2, DNAJB6, DNAJC9, DNASE1L1, DNASE1L3, DNM1, DNMT1, DNPH1, DOCK2,
DOCK3, DOCK9, DOK5, DPAGT1, DPYD, DPYSL2, DR1, DSG3, DSTN, DUSP1, DUSP10, DUSP2, DUSP5, DUSP8, DYNC1H1, DYRK1A, E2F1, E2F2, E2F4, E2F5, EAPP, EBP, ECH1, ECI1, EDEM1,
EDN2, EDN3, EDRF1, EEF1AKMT3, EFCAB11, EGR2, EGR3, EHMT2, EIF2AK2, EIF3E, EIF3F, EIF3G, EIF3H, EIF3K, EIF4B, EIF4E2, EIF4G2, EIF6, ELANE, ELK1, ELK3, ELL2, ELMO1, EMP3, EMX2,
ENC1, ENOSF1, EPB41L1, EPB41L2, EPHX2, EPRS1, EPS15, ERAL1, ERCC2, ERCC3, ERCC6, ERCC8, ERH, ERI3, ERP29, ESD, ETF1, ETFB, ETS1, EVI2A, EVI2B, EVI5, EWSR1, EXT2, EZH2,
FADS1, FAM53B, FAM8A1, FANCA, FANCL, FARS2, FAS, FAT1, FAU, FBL, FBLN1, FBN1, FBP2, FBXO21, FBXO9, FCER1G, FCHSD2, FDXR, FERMT2, FES, FEZ2, FGFR2, FGR, FIBP, FKBP5,
FKTN, FLII, FLNA, FMNL1, FNDC3A, FOSL2, FOXM1, FOXO1, FTL, FUCA1, FURIN, FYN, G3BP2, GABARAPL2, GABRG3, GADD45A, GADD45B, GALE, GALNT2, GALT, GAP43, GAS1, GAS7, GATA4, GATAD1,
GATD3, GBP2, GCAT, GCHFR, GCLC, GDE1, GDI1, GEM, GEMIN4, GET1, GFI1, GFPT1, GGA2, GGCT, GGH, GIT2, GLA, GLE1, GLOD4, GLRX, GLS, GM2A, GMFG, GNA13, GNAI1,
GNAI2, GNAS, GNB1, GNB5, GNE, GNG4, GNG7, GNL1, GNPDA1, GOLGA3, GORASP1, GOT2, GPD1L, GPD2, GPER1, GPI, GPLD1, GPNMB, GPR18, GPR183, GPR31, GPSM2, GPX4, GRAP, GRHPR,
GRIK2, GRIN2C, GRINA, GRK5, GRSF1, GSDME, GSE1, GSK3A, GSS, GSTA3, GSTA5, GSTO1, GSTP1, GTF2A1, GTF2F2, GTF2H1, GTF2I, GUK1, GUSB, H2AC17, H2AZ1, H2BC10, H3-3B, H4C15, HABP4,
HADH, HADHA, HAS2, HAUS7, HAX1, HBEGF, HDAC1, HDAC3, HDAC9, HEPACAM, HES1, HGF, HINT1, HIP1, HIRIP3, HLA-DOB, HLA-DQB1, HLA-G, HLTF, HMBS, HMG20B, HMGA2, HMGB2, HMGN3, HNRNPH3,
HNRNPL, HOXA10, HOXB7, HRAS, HS2ST1, HSD17B10, HSD17B4, HSD17B8, HSP90B1, HSPA1B, HSPB1, HTATIP2, HTR7P1, HUWE1, IARS1, ICAM1, ICOSLG, ID1, IDH1, IDH3A, IDH3B, IDH3G, IDS, IER2, IER3,
IFFO1, IFI27, IFI30, IFI35, IFI44, IFIT3, IFNGR2, IFT20, IFT25, IFT27, IGBP1, IGF2BP3, IGF2R, IGHMBP2, IGLL1, IKBKE, IL10, IL10RA, IL10RB, IL1R2, IL2, IL2RA, IL2RB, IL2RG, IL7R,
ILF3, IMP4, IMPA2, IMPDH1, ING2, INPP5B, INTS10, IP6K1, IPO13, IPO8, IQGAP2, IRAG2, IRF3, IRF4, IRF5, IRF7, IRF9, IRS1, ISG20, ITGAE, ITGAL, ITGAV, ITGB1BP1, ITGB3BP, ITGB7,
ITIH1, ITPKB, ITPR3, JADE2, JADE3, JAK1, JAK2, JAK3, JOSD1, JTB, JUN, JUNB, JUP, KAT2A, KAT6A, KAT8, KATNB1, KAZN, KCNJ1, KCNJ8, KCNN3, KCTD20, KDM5A, KDM5B, KDM5C,
KDM5D, KHDRBS1, KHDRBS3, KHK, KIAA0040, KIAA0930, KIF2A, KLC1, KLF6, KLF9, KLRK1, KMO, KNTC1, KPNA3, KRAS, KRT13, KRT17, KRT4, KXD1, LAGE3, LAMC1, LAMP3, LANCL1, LAPTM5, LASP1,
LBR, LCK, LCP1, LDAF1, LDB1, LDHA, LDHB, LEF1, LEPROT, LEPROTL1, LETMD1, LIG1, LILRA2, LILRA4, LILRB3, LILRB4, LIPA, LITAF, LMAN2, LMNB1, LMO3, LNPEP, LOXL2, LPCAT1, LPCAT3,
LPIN1, LPXN, LRBA, LRIG1, LRP8, LRRC15, LRRC17, LRRC42, LSM14A, LSM3, LSM4, LSP1, LTA, LTA4H, LTB, LTBP1, LY75, LY86, LY96, LYL1, LYN, LYST, MACF1, MAD2L1, MAFF,
MAGED1, MAN1A1, MAN2B2, MANBA, MAP2K3, MAP2K7, MAP4K1, MAPK10, MAPK13, MAPK14, MAPK6, MAPK8, MAPK9, MAPKAPK2, MARCHF2, MARCHF6, MARCKS, MARCKSL1, MAT2A, MBD2, MBD4, MBTPS1, MCAT, MCM2, MCM3,
MCM4, MCM5, MCM6, MDH1, MEA1, MECOM, MED13L, MED20, MEIS2, MEP1A, METAP1, METTL18, MFN1, MFNG, MGLL, MGMT, MGST2, MGST3, MIA2, MICU1, MIF, MIOS, MLEC, MLH1, MLLT1,
MLLT11, MLLT3, MMACHC, MMD, MMP10, MMS19, MNT, MPC2, MPHOSPH9, MPI, MPL, MPPE1, MPST, MRPL23, MRPS27, MRTFA, MS4A1, MSH2, MSH6, MSR1, MT1B, MT3, MTCP1, MTF1, MTF2,
MTHFS, MTR, MTUS1, MVK, MX2, MYBL2, MYC, MYCBP, MYD88, MYH10, MYL5, MYL6B, MYO18A, MYO1B, MYO1C, MYO1E, MYO9B, MYRF, N4BP1, NAA10, NAAA, NAB2, NAGA, NAP1L4, NARS1,
NASP, NAT1, NAT9, NCAPD2, NCAPD3, NCF4, NCK1, NCKAP1L, NCOA2, NDUFA1, NDUFA2, NDUFA6, NDUFA7, NDUFAF3, NDUFB5, NDUFB7, NDUFS1, NDUFS3, NDUFS7, NDUFS8, NEDD8, NEFM, NEK3, NEMP1, NEU1,
NFATC1, NFATC2IP, NFATC3, NFE2L1, NFKB1, NFKB2, NFKBIA, NFKBIE, NHERF1, NINJ1, NIPSNAP1, NIT1, NME2, NMI, NNT, NOL4, NONO, NPM3, NPRL2, NQO2, NR0B2, NR1D1, NR2F6, NR3C2, NR4A1,
NR4A3, NSD2, NSFL1C, NTHL1, NUCB1, NUDT1, NUDT21, NUP210, NUP88, NVL, OAS1, OAS2, OAT, OAZ1, OCRL, OGG1, OIP5, OLFML1, OPN1SW, OR2F2, ORC1, OSGIN2, OSR2, OSTF1, OTUD4,
OXCT1, P2RX5, PACSIN2, PALM2AKAP2, PAM, PAN2, PAPSS1, PAQR4, PARN, PARP1, PARP2, PASK, PATZ1, PAXIP1, PCCA, PCCB, PCGF1, PCK2, PCLAF, PCNA, PCNT, PDE2A, PDE4DIP, PDE9A, PDHB,
PDIA4, PDK3, PDLIM3, PDLIM5, PDXDC1, PEA15, PEBP1, PECAM1, PENK, PES1, PEX1, PEX13, PEX5, PFDN1, PFDN4, PFDN6, PFKM, PGM1, PHB2, PHC2, PHF1, PHF21A, PHGDH, PHKA1, PHKB,
PHTF2, PHYHIP, PIAS2, PIGC, PIGF, PIKFYVE, PIN1, PISD, PITPNA, PITRM1, PJA2, PKIA, PKM, PKMYT1, PKP4, PLA2G15, PLAGL1, PLCB1, PLCG2, PLCL2, PLD3, PLEC, PLEK, PLIN3, PLK3,
PLP2, PML, PMS2, POFUT2, POGZ, POLA1, POLD1, POLD2, POLD3, POLD4, POLE, POLE2, POLE3, POLR2F, POLR2G, POLR2I, POLR2J, POLR2L, POLR3G, POP5, POU2F1, PPAT, PPIC, PPIE, PPIF,
PPP1CA, PPP1R10, PPP1R11, PPP1R15A, PPP2R1B, PPP2R5C, PPP6R1, PRCP, PRDM1, PRDM2, PRDX2, PRDX3, PREP, PRIM1, PRIM2, PRKACB, PRKAR2B, PRKCA, PRKCQ, PRKD3, PRKDC, PRKRA, PRMT2, PRPF8, PRPSAP2,
PRRC2A, PRUNE1, PSIP1, PSMA3, PSMB1, PSMB10, PSMB2, PSMB5, PSMB8, PSMB9, PSMC3IP, PSMD10, PSMD7, PSMD9, PSME1, PSME2, PSMG1, PSPH, PTAFR, PTDSS1, PTGER3, PTGER4, PTGIR, PTK2B, PTOV1,
PTP4A2, PTPN1, PTPN18, PTPN4, PTPN7, PTPRCAP, PTPRM, PTTG1, PUDP, PURA, PYGB, QDPR, QPCT, QPRT, R3HDM1, RAB11A, RAB13, RABAC1, RABGAP1L, RABGGTA, RACK1, RAD51AP1, RAD51C, RAD54L2, RAD9A,
RAE1, RALA, RALY, RANBP3, RARA, RASA1, RASGRP2, RASGRP3, RASL10A, RBBP4, RBBP8, RBCK1, RBFOX2, RBL2, RBM12, RBM4B, RBM6, RBPMS, RCE1, RDX, RECQL4, RERE, RETREG3, RFC1, RFC3,
RFC4, RFC5, RFPL3S, RGS1, RGS13, RGS14, RGS16, RGS19, RGS20, RGS3, RHOBTB2, RHOG, RHOH, RHOQ, RIDA, RIMS3, RIOX2, RIPK2, RLN2, RNASEH2A, RNF14, RNF187, RNF19B, RNF41, RNF44,
RNFT2, RNMT, RNPEP, RPA1, RPA2, RPA3, RPL13, RPL18A, RPL30, RPL37, RPL39L, RPLP1, RPN2, RPP14, RPS11, RPS15A, RPS26, RPS5, RPS6, RPS6KA5, RRAGB, RRM2, RTN2, RUNX1, RUNX1T1,
RUNX3, RUSC1, RUVBL1, RUVBL2, RXRB, SAC3D1, SARDH, SAXO6, SBF1, SCAMP1, SCARB1, SCARF1, SCP2, SCRIB, SCRN1, SDC2, SDCBP, SDHA, SDHB, SEC14L1, SECTM1, SEL1L3, SEMA7A, SEPTIN10, SEPTIN11,
SEPTIN6, SEPTIN9, SERPINB2, SERPINB7, SERPINB9, SERTAD2, SET, SETD1A, SETD3, SETD4, SF1, SF3A2, SFI1, SGCE, SGK1, SH3BGRL, SH3YL1, SHMT1, SIAH2, SIGMAR1, SIK1, SIPA1, SIT1, SIVA1, SKAP2,
SKP1, SKP2, SLAMF1, SLBP, SLC12A2, SLC1A1, SLC1A4, SLC1A5, SLC22A1, SLC25A11, SLC25A12, SLC25A20, SLC25A4, SLC25A6, SLC29A1, SLC2A3, SLC2A5, SLC35A1, SLC35B1, SLC35G6, SLC36A1, SLC3A2, SLC5A6, SLC7A4, SLC7A7,
SLCO2B1, SLITRK5, SLPI, SMAD1, SMAD3, SMAD7, SMARCA1, SMARCA2, SMARCA4, SMARCB1, SMARCD1, SMARCD2, SMC1A, SMIM8, SMOX, SMPD1, SMYD5, SNCG, SND1, SNRNP200, SNRPB2, SNRPD2, SNRPN, SNTB2, SNURF,
SNX15, SNX3, SOCS1, SORBS2, SORL1, SP100, SPAG5, SPINT1, SPRR2D, SPRYD7, SPTAN1, SQSTM1, SREBF1, SRF, SRGAP2, SRGAP3, SRGN, SRI, SRP19, SRSF2, SRSF9, SSBP2, SSR1, SSR2, SSR4,
SSX1, ST3GAL2, ST6GAL1, ST6GALNAC4, ST8SIA4, STAG2, STAT5A, STAU2, STK17A, STK24, STK38, STK39, STMN1, STOM, STOML1, STRA13, STS, STX11, STX3, STX8, STXBP1, SUGP1, SUGP2, SULT4A1, SUMO1,
SUN2, SURF1, SV2B, SYK, SYNE1, SYNGR2, SYP, SYPL1, TAB1, TAB2, TADA2A, TAF6, TALDO1, TAP1, TARBP1, TAX1BP3, TBC1D1, TBC1D22A, TBC1D2B, TBC1D4, TBC1D5, TBCB, TBCE, TBX2, TCAP,
TCEAL1, TCF20, TCF25, TCF3, TCF7L2, TCIRG1, TCL1A, TCP1, TDRD3, TEAD1, TEC, TECR, TELO2, TESK1, TFAP4, TFDP2, TFEC, TGFB1, TGFBR1, TGFBR2, TGIF1, TGOLN2, THAP11, TIAM1, TIMELESS,
TIMP1, TIPARP, TJP3, TK1, TKT, TLE5, TLR1, TM7SF2, TMEM106C, TMEM109, TMEM115, TMEM131L, TMEM243, TMEM87A, TMEM97, TMT1A, TNF, TNFAIP3, TNFAIP8, TNFRSF10B, TNFRSF14, TNFRSF17, TNFRSF21, TNFRSF9, TNFSF4,
TNFSF8, TNFSF9, TNKS, TNNI2, TNP1, TNRC6B, TOMM20, TOMM40, TOMM7, TOP1, TOP6BL, TOX, TP53BP2, TP63, TPGS2, TPM3, TPM4, TPT1, TRAF1, TRAF3IP3, TRAF5, TRAFD1, TRAM2, TRAP1, TRAPPC6A,
TRIB1, TRIB2, TRIM14, TRIM16, TRIM22, TRIM25, TRIP10, TRIP13, TRIP6, TSC22D1, TSC22D2, TSC22D3, TSN, TSPAN5, TSPAN7, TSR2, TTC3, TTF2, TTLL12, TUBA4A, TUBB2A, TUBB2B, TUBB3, TUBB4B, TUBG1,
TUFM, TULP3, TUSC3, TWF2, TXK, TXN2, TYMP, TYMS, TYRO3, UBAC1, UBE2D1, UBE2E3, UBE2G1, UBE2J1, UBE2L6, UBL3, UBL4A, UBR4, UCHL1, UCKL1, UCP2, UFD1, UGCG, UGDH, UGP2,
ULK1, UNG, UQCR11, UQCRB, UQCRC2, UQCRH, UQCRQ, UROD, UROS, USP13, USP15, USP33, UST, VAMP7, VAMP8, VASP, VAV1, VCL, VEGFB, VNN2, VPS41, VPS52, VPS9D1, VWA8, WARS1,
WASF3, WBP4, WDHD1, WDR45B, WDTC1, WEE1, WSB1, WWP1, XCL2, XPC, XPNPEP1, XPO1, XRCC1, XRCC3, YIF1A, YTHDC2, YWHAQ, ZBTB1, ZBTB14, ZBTB17, ZBTB35, ZCCHC14, ZFHX3, ZFP36, ZFP36L1,
ZFP69B, ZFPL1, ZFYVE26, ZKSCAN5, ZMYM3, ZMYND8, ZNF101, ZNF134, ZNF146, ZNF157, ZNF165, ZNF200, ZNF202, ZNF23, ZNF248, ZNF267, ZNF3, ZNF318, ZNF384, ZNF428, ZNF467, ZNF652, ZNF804A, ZNHIT1, ZNHIT3,
ZWINT, ZYX

Set: 20460173-ImmPortCD40LandAnti-IgMvsControl
Study: PMID:20460173
Link: http://genesigdb.org/genesigdb/signaturedetail.jsp?signatureId=20460173-ImmPortCD40LandAnti-IgMvsControl
